# decreased body size (part 2 of 3)

Organism: Mus musculus
Source: Mouse Genome Informatics, Mammalian Phenotype annotations of single-gene genotypes
Further genes annotated only to more specific terms: 1569

smaller than average body weight, height and/or length of an organism compared to controls

Genes whose perturbation gives this phenotype, continued:
- Gena221: Gena221/Gena221<+>
- Gena287: Gena287/Gena287<+>
- Gena313: Gena313/Gena313<+>
- Gena381: Gena381/Gena381<+>
- Gfap: Gfap<tm3Mes>/Gfap<+> PMID:17065456; Gfap<tm2Mes>/Gfap<+> PMID:17065456
- Gfi1: Gfi1<tm1Wep>/Gfi1<tm1Wep> PMID:17116877; Gfi1<tm1.1Wep>/Gfi1<tm1.1Wep> PMID:17116877; Gfi1<tm1Sho>/Gfi1<tm1Sho> PMID:12441305
- Gfus: Gfus<tm1Jbl>/Gfus<tm1Jbl> PMID:12186857
- Ggt1: Ggt1<dwg>/Ggt1<dwg> PMID:19760322; Ggt1<enu1>/Ggt1<enu1> PMID:9139708
- Ghr: Ghr<tm1Jjk>/Ghr<tm1Jjk> PMID:10875265; Ghr<tm1.2Masp>/Ghr<tm1.2Masp> PMID:19460757; Ghr<m1Btlr>/Ghr<m1Btlr>
- Gja1: Gja1<M1Jrt>/Gja1<+> PMID:16155213
- Glg1: Glg1<Gt(KST005)Byg>/Glg1<Gt(KST005)Byg> PMID:20023171; Glg1<tm1Brle>/Glg1<tm1Brle> PMID:20530870
- Gli2: Gli2<tm3(Gli1)Alj>/Gli2<tm3(Gli1)Alj> PMID:11748151; Gli2<tm2.1(Gli3)Blnw>/Gli2<tm2.1(Gli3)Blnw> PMID:21337666
- Glis3: Glis3<tm1.2Chan>/Glis3<tm1.2Chan> PMID:21786021
- Glra1: Glra1<spd-ot9J>/Glra1<spd-ot9J>; Glra1<m1Cpai>/Glra1<m1Cpai> PMID:28724750
- Glrb: Glrb<spa>/Glrb<spa> PMID:4323808
- Gnal (guanine nucleotide binding protein, alpha stimulating, olfactory type): Gnal<tm1Rax>/Gnal<tm1Rax> PMID:9459443
- Gnao1: Gnao1<tm1Lbi>/Gnao1<tm1Lbi> PMID:9501252
- Gnasas1: Gnasas1<tm1Jop>/Gnasas1<+> PMID:16462745
- Gnb1 (guanine nucleotide binding protein (G protein), beta 1): Gnb1<em1Dgold>/Gnb1<+> PMID:37275776
- Gnb5 (guanine nucleotide binding protein (G protein), beta 5): Gnb5<tm1Ck>/Gnb5<tm1Ck> PMID:12738888
- gnd: gnd/gnd PMID:1634998
- Gng13: Gng13<tm1(KOMP)Vlcg>/Gng13<tm1(KOMP)Vlcg> PMID:25416620
- Gnptab: Gnptab<tm1Kkol>/Gnptab<tm1Kkol> PMID:24127423; Gnptab<nym>/Gnptab<nym> PMID:25107912; Gnptab<tm1Dkji>/Gnptab<tm1Dkji> PMID:26857995
- Golga2: Golga2<tm1.2Baos>/Golga2<tm1.2Baos> PMID:28055014
- Gpd2: Gpd2<tm1Tka>/Gpd2<tm1Tka> PMID:12960027
- Grhl1: Grhl1<m1Btlr>/Grhl1<m1Btlr>; Grhl1<m1J>/Grhl1<m1J>
- gri: gri/gri PMID:11130986
- Gria1: Gria1<tm1Rsp>/Gria1<tm1Rsp> PMID:10364547
- Gria2 (glutamate receptor, ionotropic, AMPA2 (alpha 2)): Gria2<tm1Rod>/Gria2<tm1Rod> PMID:8938126
- Grid2: Grid2<ho-19J>/Grid2<ho-19J>; Grid2<ts3>/Grid2<ts3> PMID:25250835
- Grin2b: Grin2b<tm1.1(Grin2a)Bjha>/Grin2b<tm1.1(Grin2a)Bjha> PMID:22153375
- Grip1: Grip1<eb>/Grip1<eb> PMID:10974668
- Grm1: Grm1<rcw-2J>/Grm1<rcw-2J>; Grm1<rcw-3J>/Grm1<rcw-3J>; Grm1<tm1Dgen>/Grm1<tm1Dgen>; 2 more
- gro10: gro10/gro10 PMID:12955145
- gro14: gro14/gro14 PMID:12955145
- gro17: gro17/gro17 PMID:12955145
- gro20: gro20/gro20 PMID:12955145
- gro21: gro21/gro21 PMID:12955145
- gro22: gro22/gro22 PMID:12955145
- gro24: gro24/gro24 PMID:12955145
- gro25: gro25/gro25 PMID:12955145
- gro26: gro26/gro26 PMID:12955145
- gro27: gro27/gro27 PMID:12955145
- gro28: gro28/gro28 PMID:12955145
- gro29: gro29/gro29 PMID:12955145
- gro30: gro30/gro30 PMID:12955145
- gro31: gro31/gro31 PMID:12955145
- gro32: gro32/gro32 PMID:12955145
- gro33: gro33/gro33 PMID:12955145
- gro34: gro34/gro34 PMID:12955145
- gro35: gro35/gro35 PMID:12955145
- gro36: gro36/gro36 PMID:12955145
- gro37: gro37/gro37 PMID:12955145
- gro38: gro38/gro38 PMID:12955145
- gro39: gro39/gro39 PMID:12955145
- gro4: gro4/gro4 PMID:12955145
- gro40: gro40/gro40 PMID:12955145
- gro41: gro41/gro41 PMID:12955145
- gro42: gro42/gro42 PMID:12955145
- gro43: gro43/gro43 PMID:12955145
- gro44: gro44/gro44 PMID:12955145
- gro46: gro46/gro46 PMID:12955145
- gro47: gro47/gro47 PMID:12955145
- gro48: gro48/gro48 PMID:12955145
- gro49: gro49/gro49 PMID:12955145
- gro50: gro50/gro50 PMID:12955145
- gro52: gro52/gro52
- gro53: gro53/gro53
- gro54: gro54/gro54
- gro55: gro55/gro55
- gro56: gro56/gro56
- gro57: gro57/gro57
- gro58: gro58/gro58
- gro59: gro59/gro59
- gro6: gro6/gro6 PMID:12955145
- gro60: gro60/gro60
- gro61: gro61/gro61
- gro62: gro62/gro62
- gro63: gro63/gro63
- gro64: gro64/gro64
- gro65: gro65/gro65
- gro66: gro66/gro66
- gro67: gro67/gro67
- gro68: gro68/gro68
- gro69: gro69/gro69
- gro7: gro7/gro7 PMID:12955145
- gro70: gro70/gro70
- gro71: gro71/gro71
- gro72: gro72/gro72
- gro73: gro73/gro73
- gro74: gro74/gro74
- gro75: gro75/gro75
- gro76: gro76/gro76
- gro77: gro77/gro77
- gro78: gro78/gro78
- gro79: gro79/gro79
- gro80: gro80/gro80
- gro81: gro81/gro81
- gro82: gro82/gro82
- gro83: gro83/gro83
- gro84: gro84/gro84
- gro85: gro85/gro85
- gro86: gro86/gro86
- gro87: gro87/gro87
- gro88: gro88/gro88
- gro89: gro89/gro89
- gro90: gro90/gro90
- gro91: gro91/gro91
- gro92: gro92/gro92
- gro93: gro93/gro93
- gro94: gro94/gro94
- Gsx1: Gsx1<tm1Ssp>/Gsx1<tm1Ssp> PMID:8631293
- Gt(ROSA)26Sor: Gt(ROSA)26Sor<tm4(H1/tetO-RNAi:Ezh2)Arte>/Gt(ROSA)26Sor<+> PMID:23712803; Gt(ROSA)26Sor<tm5(H1/tetO-RNAi:Ezh2)Arte>/Gt(ROSA)26Sor<+> PMID:23712803
- Gtf2i: Gtf2i<Gt(XE029)Byg>/Gtf2i<+> PMID:19109438
- Gtf2ird1: Gtf2ird1<Gt(XE465)Byg>/Gtf2ird1<+> PMID:19109438; Gtf2ird1<tm1Lro>/Gtf2ird1<tm1Lro> PMID:17680805
- Gulo: Gulo<sfx-2J>/Gulo<sfx-2J>
- Gusb: Gusb<tm1Sly>/Gusb<tm1Sly> PMID:12403825; Gusb<tm4Sly>/Gusb<tm4Sly> PMID:12700165; Gusb<mps-2J>/Gusb<mps-2J> PMID:11228259; 1 more
- Gy: Gy/Y PMID:3460077
- H2-DMa: H2-DMa<tm1Luc>/H2-DMa<tm1Luc> PMID:8598041
- H2ax: H2ax<tm1Fwa>/H2ax<tm1Fwa> PMID:12914700
- H3f3a: H3f3a<tm1.2Mnn>/H3f3a<tm1.2Mnn> PMID:23315948
- H3f3b: H3f3b<tm1.2Mnn>/H3f3b<+> PMID:23315948
- Hacd1: Hacd1<tm1Akih>/Hacd1<tm1Akih> PMID:28784662
- Hap1: Hap1<tm1Hay>/Hap1<tm1Hay> PMID:11971876
- Hax1: Hax1<tm1.1Gach>/Hax1<tm1.1Gach> PMID:20865787
- Hbegf: Hbegf<tm3Mek>/Hbegf<+> PMID:14597776
- Hc: He/He<+>
- Hcfc1: Hcfc1<em1Poche>/Y PMID:35013307
- Hcn2: Hcn2<trls>/Hcn2<trls>; Hcn2<trls-2J>/Hcn2<trls-2J>; Hcn2<ap>/Hcn2<ap> PMID:21593326
- hcp: hcp/hcp
- Hdac2 (histone deacetylase 2): Hdac2<Gt(W035F03)Joe>/Hdac2<Gt(W035F03)Joe> PMID:17322895; Hdac2<tm1.2Rdp>/Hdac2<tm1.2Rdp> PMID:19424149
- Hdac4: Hdac4<tm1Eno>/Hdac4<tm1Eno> PMID:15537544
- Hecw2: Hecw2<tm1.1Fhe>/Hecw2<tm1.1Fhe> PMID:25555806
- Herc2: Herc2<jdf2-3R>/Herc2<jdf2-3R>; Herc2<jdf2-1R>/Herc2<jdf2-1R>; Herc2<jdf2-2R>/Herc2<jdf2-2R>; 4 more
- Hey2: Hey2<tm1Mtc>/Hey2<tm1Mtc> PMID:12454287
- Hgs: Hgs<tn>/Hgs<tn> PMID:6024256
- Hk1: Hk1<dea>/Hk1<dea> PMID:11783948
- Hmbs: Hmbs<tm1.1Rjde>/Hmbs<tm1.1Rjde> PMID:30615115; Hmbs<tm1.1Rjde>/Hmbs<tm2.1Rjde> PMID:30615115
- Hmga2: Hmga2<pg>/Hmga2<pg>; Hmga2<pg>/Hmga2<pg> PMID:14794889; Hmga2<pg-Tg40ACha>/Hmga2<pg-Tg40ACha> PMID:2305264; 2 more
- hml: hml/hml PMID:21179397
- Hmox1 (heme oxygenase 1): Hmox1<tm1Poss>/Hmox1<tm1Poss> PMID:9380735
- Hmx1: Hmx1<mpe>/Hmx1<mpe> PMID:19379485
- Hnf1a: Hnf1a<tm1.1Ylee>/Hnf1a<tm1.1Ylee> PMID:9566924; Hnf1a<tm1.1Ylee>/Hnf1a<tm2Ylee> PMID:12529398
- Hnrnpd: Hnrnpd<tm1Rjsc>/Hnrnpd<tm1Rjsc> PMID:17085481
- Hnrnph2: Hnrnph2<em2Jpat>/Y PMID:37463454; Hnrnph2<em1Jpat>/Y PMID:37463454
- Hoxa13: Hoxa13<Hd>/Hoxa13<Hd>
- Hoxb1: Hoxb1<tm1Mrc>/Hoxb1<tm1Mrc> PMID:8898234; Hoxb1<tm2Mrc>/Hoxb1<tm2Mrc> PMID:8898234
- Hoxb2: Hoxb2<tm1Mrc>/Hoxb2<tm1Mrc> PMID:9012503
- Hoxb4: Hoxb4<tm1Bay>/Hoxb4<tm1Bay> PMID:8097432; Hoxb4<tm1Nrm>/Hoxb4<tm1Nrm> PMID:11518511
- Hoxc13: Hoxc13<N>/Hoxc13<N>
- Hoxc8: Hoxc8<tm1Phb>/Hoxc8<tm1Phb> PMID:1348969
- Hpn (hepsin): Hpn<Hlb320>/Hpn<Hlb320> PMID:22912808
- Hpse2: Hpse2<Gt(OST411605)Lex>/Hpse2<Gt(OST411605)Lex> PMID:25510506
- Hr: Hr<rh-10J>/Hr<rh-10J>
- Hs6st1: Hs6st1<tm1Kkm>/Hs6st1<tm1Kkm> PMID:17405882
- Hspa5: Hspa5<baffled>/Hspa5<baffled> PMID:22821687
- htd: htd/htd
- Htra2: Htra2<tm1Jdo>/Htra2<tm1Jdo> PMID:15509788
- Htt: Htt<tm2Detl>/Htt<tm2Detl> PMID:11152661; Htt<tm1Detl>/Htt<tm1Detl> PMID:11152661; Htt<tm1Detl>/Htt<+> PMID:11152661; 4 more
- Hw: Hw/Hw<+>
- hy2: hy2/hy2
- Hydin: Hydin<hyrh>/Hydin<hyrh>; Hydin<hy3-Tg(Bdnf)459Ove>/Hydin<hy3-Tg(Bdnf)459Ove> PMID:12461648
- Iac: Iac/Iac<+> PMID:7035547
- Ibsp: Ibsp<tm1Jeau>/Ibsp<tm1Jeau> PMID:18458111
- Icmt: Icmt<tm1Sgy>/Icmt<tm1Sgy> PMID:11121396
- Id1 (inhibitor of DNA binding 1, HLH protein): Id1<tm1Zhu>/Id1<tm1Zhu> PMID:19956687
- Id2: Id2<tm1Yyk>/Id2<tm1Yyk> PMID:15601467; Id2<tm1Ago>/Id2<tm1Ago> PMID:18562627
- Idc (iris dysplasia with cataract): Idc/Idc<+> PMID:3209064
- Ids: Ids<tm1Muen>/Y PMID:17876721
- Ift38: Cluap1<tm1a(KOMP)Wtsi>/Cluap1<tm1a(KOMP)Wtsi> PMID:23351563
- Ift56: Ift56<hop-hpy>/Ift56<hop-hpy>; Ift56<hop>/Ift56<hop> PMID:25340710
- Igf1: Igf1<tm1Arge>/Igf1<tm1Arge> PMID:8402901
- Igf2 (insulin-like growth factor 2): Igf2<tm2Wrk>/Igf2<+> PMID:11743023; Igf2<tm3Wrk>/Igf2<+> PMID:11743023
- Ighmbp2: Ighmbp2<em1Cll>/Ighmbp2<em1Cll> PMID:34726235
- Ikzf1: Ikzf1<tm1Kge>/Ikzf1<tm1Kge> PMID:7923373; Ikzf1<tm2.1Smale>/Ikzf1<tm2.1Smale> PMID:24013668
- Il2ra: Il2ra<tm1Dw>/Il2ra<tm1Dw> PMID:12391195
- Il6st: Il6st<tm1Kish>/Il6st<tm1Kish> PMID:14617570
- Inhba: Inhba<tm2Zuk>/Inhba<tm2Zuk> PMID:10932194
- Ino80: Ino80<tm1.1Schg>/Ino80<+> PMID:23979016
- Inpp4a: Inpp4a<wbl>/Inpp4a<wbl> PMID:11683991
- Inpp5a: Inpp5a<Gt(OST50073)Lex>/Inpp5a<Gt(OST50073)Lex> PMID:26051944
- Inpp5d: Inpp5d<el20>/Inpp5d<el20> PMID:21421839
- Intu: Intu<dtm>/Intu<dtm> PMID:25774014
- Invs (inversin): Invs<inv>/Invs<inv> PMID:15213262
- Ip6k1: Ip6k1<tm1.1Snyd>/Ip6k1<tm1.1Snyd> PMID:18268345
- Irak3: Irak3<tm1Flv>/Irak3<tm1Flv> PMID:15809356
- Irs1 (insulin receptor substrate 1): Irs1<tm1Jos>/Irs1<tm1Jos> PMID:7526222; Irs1<Sml>/Irs1<Sml> PMID:20032200; Irs1<smla>/Irs1<smla> PMID:20837540
- Irx5: Irx5<tm1Hui>/Irx5<tm1Hui> PMID:16182275
- Itgb1bp1 (integrin beta 1 binding protein 1): Itgb1bp1<tm1Ref>/Itgb1bp1<tm1Ref> PMID:17567669
- Itpa: Itpa<em#Drf>/Itpa<+> PMID:30856165
- Itpr1: Itpr1<opt>/Itpr1<opt> PMID:8530061
- Itsn1: Itsn1<tm1.1Mapr>/Itsn1<tm1.1Mapr> PMID:18676989; Itsn1<tm2.1Mapr>/Itsn1<tm2.1Mapr> PMID:18676989; Itsn1<Gt(pT1ATGBetageo)1Ruiz>/Itsn1<Gt(pT1ATGBetageo)1Ruiz> PMID:23447614
- Jag1: Jag1<Ndr>/Jag1<Ndr> PMID:29162437
- Jak1: Jak1<M1Mhda>/Jak1<M1Mhda> PMID:22527485
- Jun: Jun<tm2.1Wag>/Jun<tm2.1Wag> PMID:10080190
- Kalrn: Kalrn<tm2.1Npl>/Kalrn<tm2.1Npl> PMID:23116210
- Kansl1: Kansl1<tm1b(EUCOMM)Hmgu>/Kansl1<+> PMID:28704368
- Kat2a: Kat2a<tm3Roth>/Kat2a<tm3Roth> PMID:18330926; Kat2a<tm1Roth>/Kat2a<tm3Roth> PMID:18330926
- Kat6b: Kat6b<Gt(pKC199)1Pgr>/Kat6b<Gt(pKC199)1Pgr> PMID:10821753
- Kbtbd2: Kbtbd2<m1Btlr>/Kbtbd2<m1Btlr> PMID:27708159
- Kcna1: Kcna1<mceph>/Kcna1<mceph> PMID:8995755
- Kcna2: Kcna2<tm1Tem>/Kcna2<tm1Tem> PMID:17925011; Kcna2<Pgu>/Kcna2<Pgu> PMID:20696761; Kcna2<Pgu>/Kcna2<+> PMID:20696761
- Kcnab2: Kcnab2<tm1Kmc>/Kcnab2<tm1Kmc> PMID:15720404
- Kcnj10: Kcnj10<tm1Lst>/Kcnj10<tm1Lst> PMID:10908613
- Kcnj6: Kcnj6<wv>/Kcnj6<wv>
- Kcnn2: Kcnn2<bc>/Kcnn2<bc>; Kcnn2<bc-2J>/Kcnn2<bc-2J> PMID:6949984; Kcnn2<bc-3J>/Kcnn2<bc-3J> PMID:6949984; 5 more
- Kcnq1ot1: Kcnq1ot1<tm2Mjh>/Kcnq1ot1<+> PMID:18079696
- Kcnq2 (potassium voltage-gated channel, subfamily Q, member 2): Kcnq2<tm1.1Naas>/Kcnq2<tm1.1Naas> PMID:18483067
- Kcnq3: Kcnq3<tm1.1Naas>/Kcnq3<tm1.1Naas> PMID:18483067
- Kcnt1: Kcnt1<em1Pqt>/Kcnt1<em1Pqt> PMID:36173683
- Kdm2b: Kdm2b<tm1Nobu>/Kdm2b<tm1Nobu> PMID:21220025
- Kdm3b: Kdm3b<tm1Jxu>/Kdm3b<tm1Jxu> PMID:25892958
- Kdm5a: Kdm5a<tm1.1Kael>/Kdm5a<tm1.1Kael>
- Kdm5c: Kdm5c<tm1.2Yshi>/Y PMID:26804915
- Kdm6a: Kdm6a<Gt(RRA094)Byg>/Y PMID:23028370; Kdm6a<tm1b(EUCOMM)Wtsi>/Y PMID:23028370
- Keap1: Keap1<tm1Mym>/Keap1<tm1Mym> PMID:14517554
- Kif14 (kinesin family member 14): Kif14<lag>/Kif14<lag> PMID:23308235
- Kif1a (kinesin family member 1A): Kif1a<lgdg>/Kif1a<lgdg>
- Kif27: Kif27<Gt(OST441915)Lex>/Kif27<Gt(OST441915)Lex> PMID:21746835
- Kirrel1: Kirrel1<Gt(VICTR20)20Lex>/Kirrel1<Gt(VICTR20)20Lex> PMID:11416156
- Kitl: Kitl<sl-24J>/Kitl<sl-24J>
- kkt: kkt/kkt PMID:10656775
- Kl: Kl<tm1Lex>/Kl<tm1Lex> PMID:21427221; Kl<tm1.2Tel>/Kl<tm1.2Tel> PMID:22878961; Kl<ecalc1>/Kl<ecalc1> PMID:25860694; 1 more
- Klc1: Klc1<tm1Gsn>/Klc1<tm1Gsn> PMID:10491391
- Klf6: Klf6<tm1Fdmn>/Klf6<tm1Fdmn> PMID:16234353
- Klhl24: Klhl24<em2Xtan>/Klhl24<+> PMID:27798626
- Klhl40: Klhl40<tm1.1Itl>/Klhl40<tm1.1Itl> PMID:25940086; Klhl40<tm1(KOMP)Vlcg>/Klhl40<tm1(KOMP)Vlcg> PMID:24960163
- Kmt2a: Kmt2a<tm2(MLLT3)Thr>/Kmt2a<tm2(MLLT3)Thr> PMID:16551973; Kmt2a<tm1.1Jjdh>/Kmt2a<tm1.1Jjdh> PMID:23934123
- Kmt2d: Kmt2d<Gt(RRT024)Byg>/Kmt2d<+> PMID:33431871
- Kmt2e: Kmt2e<tm1.1Hjf>/Kmt2e<tm1.1Hjf> PMID:18952892
- Kmt5b: Kmt5b<tm1.1Jnw>/Kmt5b<tm1.1Jnw> PMID:18676810
- Kpna2: Kpna2<em1Alfon>/Kpna2<em1Alfon> PMID:37456838
- Kras: Kras<tm4.1Bbd>/Kras<tm4.1Bbd> PMID:25359213
- Krt16: Krt16<tm1(KOMP)Vlcg>/Krt16<tm1(KOMP)Vlcg> PMID:22336941
- Krt25: Krt25<Re>/Krt25<Re> PMID:17920809
- l11Jus52: l11Jus52/l11Jus52 PMID:12955145
- l11Jus54: l11Jus54/l11Jus54 PMID:12955145
- l11Jus55: l11Jus55/l11Jus55 PMID:12955145
- l11Jus56: l11Jus56/l11Jus56 PMID:12955145
- l15R9: l15R9<1R>/l15R9<1R>
- L1cam: L1cam<tm1(tTA)Msch>/Y PMID:11164829; L1cam<tm1Mtei>/Y PMID:11164829; L1cam<tm1Mtei>/Y PMID:9354804; 1 more
- l4Jus31: l4Jus31/l4Jus31 PMID:19267930
- Lactb2: Lactb2<Tg(Igh-Meis1)2770Amb>/Lactb2<Tg(Igh-Meis1)2770Amb> PMID:12374767
- Lama2: Lama2<tm1Eeng>/Lama2<tm1Eeng> PMID:9710454; Lama2<tm1Stk>/Lama2<tm1Stk> PMID:9326364; Lama2<tm1Eeng>/Lama2<tm1Eeng> PMID:20876525; 1 more
- Lama5: Lama5<tm3Jhm>/Lama5<tm3Jhm> PMID:16790509; Lama5<b2b2966.1Clo>/Lama5<b2b2966.1Clo>
- Lamc1: Lamc1<tm1Umr>/Lamc1<tm1Umr> PMID:12122064
- Large1: Large1<vls>/Large1<vls> PMID:16111892; Large1<myd>/Large1<myd> PMID:7602333; Large1<enr-Tg(MbpReg)36Pop>/Large1<enr-Tg(MbpReg)36Pop> PMID:7506762
- Lbr: Lbr<ic-J>/Lbr<ic-J> PMID:12490533; Lbr<ic-2J>/Lbr<ic-2J> PMID:12490533; Lbr<ic-3J>/Lbr<ic-3J> PMID:12490533
- Ldb3: Ldb3<tm6.2Chen>/Ldb3<tm6.2Chen> PMID:21303826
- Ldha: Ldha<a-m3Neu>/Ldha<a-m3Neu> PMID:1644279
- Lef1: Lef1<tm1Rug>/Lef1<tm1Rug> PMID:7958926
- Lgi1: Lgi1<tm1.1Ics>/Lgi1<tm1.1Ics> PMID:20659958
- Lgi4: Lgi4<clp>/Lgi4<clp> PMID:1652607; Lgi4<tm1Sjm>/Lgi4<tm1Sjm> PMID:21068328
- Lgr4: Lgr4<Gt(pGT0TMpfs)1Wcs>/Lgr4<Gt(pGT0TMpfs)1Wcs> PMID:16406039
- Lhx3: Lhx3<tm1.1Sjr>/Lhx3<tm1.1Sjr> PMID:21149718
- Lhx9: Lhx9<tm1.1(cre/ERT2)Gan>/Lhx9<tm1.1(cre/ERT2)Gan> PMID:25112520
- Lif: Lif<tm1Phb>/Lif<tm1Phb> PMID:8497320; Lif<tm1Phb>/Lif<+> PMID:8497320; Lif<tm1Stw>/Lif<tm1Stw> PMID:9651226
- Lifr: Lifr<tm1Imx>/Lifr<tm1Imx> PMID:7789261
- Lig4 (ligase IV, DNA, ATP-dependent): Lig4<tiny>/Lig4<tiny> PMID:17554302; Lig4<tm2.1Fwa>/Lig4<tm2.1Fwa> PMID:20133615
- Lin28a: Lin28a<tm1Egm>/Lin28a<tm1Egm> PMID:23378032; Lin28a<tm1.1Gqda>/Lin28a<tm1.1Gqda> PMID:23666760
- Lin28b: Lin28b<tm1.1Gqda>/Lin28b<tm1.1Gqda> PMID:23666760
- Lipi: Lipi<lpd1>/Lipi<lpd1> PMID:9499429
- Lmna (lamin A): Lmna<tm1Lgf>/Lmna<tm1Lgf> PMID:16862216; Lmna<Dhe>/Lmna<+> PMID:20376364; Lmna<tm11Lgf>/Lmna<tm11Lgf> PMID:25652409
- Lmod3: Lmod3<em1Eno>/Lmod3<em1Eno> PMID:25774500
- Lmx1a: Lmx1a<dr-10J>/Lmx1a<dr-10J>; Lmx1a<dr-11J>/Lmx1a<dr-11J>
- Loricrin (loricrin cornified envelope precursor protein): Loricrin<tm1Der>/Loricrin<tm1Der> PMID:11038185
- Lpar1: Lpar1<tm1Jch>/Lpar1<tm1Jch> PMID:11087877
- Lpin1: Lpin1<fld>/Lpin1<fld> PMID:24634820
- Lrig2: Lrig2<tm1.1Hhed>/Lrig2<tm1.1Hhed> PMID:24023893
- Lrig3: Lrig3<tm1.1Hhed>/Lrig3<tm1.1Hhed> PMID:27009049
- Lrp4: Lrp4<dan>/Lrp4<dan> PMID:16517118; Lrp4<mdig-3J>/Lrp4<mdig-3J>
- Lrp6: Lrp6<Cd>/Lrp6<Cd> PMID:10545599
- Lrrc7 (leucine rich repeat containing 7): Lrrc7<Tg(Myl2-TSPYL)1Sich>/Lrrc7<Tg(Myl2-TSPYL)1Sich> PMID:31582721
- Ltbp3: Ltbp3<blfc>/Ltbp3<blfc>
- Ltbp4: Ltbp4<Gt(E301B04)Wrst>/Ltbp4<Gt(E301B04)Wrst> PMID:25713297
- Ltn1: Ltn1<lister>/Ltn1<lister> PMID:19196968
- Lum: Lum<tm1Chak>/Lum<tm1Chak> PMID:9606218
- Lx: Lx/Lx PMID:24539709
- Mad2l2: Mad2l2<tm1Ymu>/Mad2l2<tm1Ymu> PMID:23463509; Mad2l2<tm1.1Mpz>/Mad2l2<tm1.1Mpz> PMID:24009519
- Maf: Maf<tm1Glm>/Maf<tm1Glm> PMID:10097114; Maf<Ofl>/Maf<Ofl> PMID:12620964
- Maml1: Maml1<tm1Lizw>/Maml1<tm1Lizw> PMID:16510869
- Manf: Manf<tm1a(KOMP)Wtsi>/Manf<tm1a(KOMP)Wtsi> PMID:24726366
- Map1b: Map1b<tm1Rak>/Map1b<+> PMID:8577753
- Map3k4: Map3k4<tm1Flv>/Map3k4<tm1Flv> PMID:15044949
- Mapk1: Mapk1<tm1.1Kuta>/Mapk1<+> PMID:17913910
- Mapk8ip2: Mapk8ip2<tm1Rjd>/Mapk8ip2<tm1Rjd> PMID:17875667
- Marcks: Marcks<tm1Pjb>/Marcks<tm1Pjb> PMID:7862670
- Matr3: Matr3<em1Tcp>/Matr3<em1Tcp> PMID:33082323
- Mbd5: Mbd5<tm1.2Gxu>/Mbd5<tm1.2Gxu> PMID:23077600; Mbd5<Gt(Ayu21-B205)Imeg>/Mbd5<+> PMID:25001218
- Mbnl2: Mbnl2<tm1.1Sws>/Mbnl2<tm1.1Sws> PMID:22884328
- Mboat7: Mboat7<tm1Lex>/Mboat7<tm1Lex> PMID:21746835; Mboat7<tm1Arai>/Mboat7<tm1Arai> PMID:23097495; Mboat7<tm1a(KOMP)Wtsi>/Mboat7<tm1a(KOMP)Wtsi> PMID:23472195
- Mchm1: Mchm1/Mchm1
- Mcidas: Mcidas<em1Sroy>/Mcidas<em1Sroy> PMID:30877126
- Mcoln3: Mcoln3<Va>/Mcoln3<Va-J> PMID:4557539
- Mcu: Mcu<Gt(IST11669F8)Tigm>/Mcu<Gt(IST11669F8)Tigm> PMID:24212091
- Mdfi (MyoD family inhibitor): Mdfi<tm1Krt>/Mdfi<tm1Krt> PMID:9799236
- Mecom: Mecom<tm1Aspe>/Mecom<tm1Aspe> PMID:21666053
- Med1: Med1<tm1Rgr>/Med1<+> PMID:10882104
- Mefv: Mefv<tm5.1(MEFV)Chae>/Mefv<tm5.1(MEFV)Chae> PMID:21600797
- Meg3: Meg3<Gt(pGTi)216Gos>/Meg3<Gt(pGTi)216Gos> PMID:8903723; Meg3<Gt(pGTi)216Gos>/Meg3<+> PMID:8903723; Meg3<tm1Jvs>/Meg3<+> PMID:17014736
- Megf8: Megf8<b2b1702.2Clo>/Megf8<b2b1702.2Clo>; b2b1702Clo/b2b1702Clo
- Mesp2: Mesp2<tm2(Mesp1)Ysa>/Mesp2<tm2(Mesp1)Ysa> PMID:9739106
- Mex3a: Mex3a<tm1.1(KOMP)Vlcg>/Mex3a<tm1.1(KOMP)Vlcg> PMID:32052574
- Mex3b: Mex3b<tm1.2Mbld>/Mex3b<tm1.2Mbld> PMID:24803656
- Mex3c: Mex3c<tm1Aki>/Mex3c<tm1Aki> PMID:24706898
- Mfsd12 (major facilitator superfamily domain containing 12): Mfsd12<gr>/Mfsd12<gr>
- Mgat2: Mgat2<tm1.1Jxm>/Mgat2<tm1.1Jxm> PMID:11805078
- Mgp: Mgp<tm1Kry>/Mgp<tm1Kry> PMID:23994172
- Mhdabap009: Mhdabap009/Mhdabap009 PMID:22527485
- Mhdabap17: Mhdabap17/Mhdabap17 PMID:22527485
- Mhdasma6: Mhdasma6/?
- Minute: Minute/Minute<+> PMID:11923202
- Mir140: Mir140<tm1.1Tkob>/Mir140<tm1.1Tkob> PMID:21576357; Mir140<em1Tkob>/Mir140<em1Tkob> PMID:30804514; Mir140<tm1.1Tkob>/Mir140<tm1.1Tkob> PMID:30804514
- Mir199a-2: Mir199a-2<tm1Kinn>/Mir199a-2<tm1Kinn> PMID:26344767
- Mir205 (microRNA 205): Mir205<tm1.2Mtm>/Mir205<tm1.2Mtm> PMID:24116130
- Mir205hg: Mir205hg<tm1.1Oers>/Mir205hg<tm1.1Oers> PMID:30982661
- Mir92-1: Mir92-1<tm1.1Sdim>/Mir92-1<tm1.1Sdim> PMID:24979655
- Mirc1: Mirc1<tm1.2Tyj>/Mirc1<+> PMID:18329372; Mirc1<tm1.2Tyj>/Mirc1<+> PMID:21892160
- Mirc35hg: Mirc35hg<Gt(D016D06)Wrst>/Mirc35hg<Gt(D016D06)Wrst> PMID:23341629
- Mitf: Mitf<Mi-wh>/Mitf<Mi-wh> PMID:18902556; Mitf<Mi>/Mitf<Mi> PMID:11930005
- Mllt3: Mllt3<tm1.1Thr>/Mllt3<tm1.1Thr> PMID:12242306; Mllt3<tm1Thr>/Mllt3<tm1Thr> PMID:12242306
- Mmp14: Mmp14<tm1Hbh>/Mmp14<tm1Hbh> PMID:10520996; Mmp14<tm1Ski>/Mmp14<tm1Ski> PMID:20727881; Mmp14<sabe>/Mmp14<sabe>
- Mmp2: Mmp2<tm1Ito>/Mmp2<tm1Ito> PMID:9278386; Mmp2<tm1Ito>/Mmp2<tm1Ito> PMID:17400654
- mn: mn/mn
- mneu: mneu/mneu PMID:6652503
- Mnt: Mnt<tm1.1Phu>/Mnt<tm1.1Phu> PMID:12970171
- Mocos (molybdenum cofactor sulfurase): Mocos<em2(IMPC)Ics>/Mocos<em2(IMPC)Ics> PMID:35372998
- Mocs1: Mocs1<tm1Jre>/Mocs1<tm1Jre> PMID:12471057
- Mocs2: Mocs2<tm1(KOMP)Vlcg>/Mocs2<tm1(KOMP)Vlcg> PMID:27138983
- mpc233H: mpc233H/mpc233H PMID:27534441
- mpc96H: mpc96H/mpc96H PMID:27534441
- Msi2: Msi2<Gt(Ayu21-T2)Imeg>/Msi2<Gt(Ayu21-T2)Imeg> PMID:20639863
- Mta2: Mta2<tm1.1Yzha>/Mta2<tm1.1Yzha> PMID:18353770
- Mtf2: Mtf2<Gt(U3Betageo)1Ruiz>/Mtf2<Gt(U3Betageo)1Ruiz> PMID:12904583
- Mtmr9: Mtmr9<tm1Wum>/Mtmr9<+> PMID:22056831
- Mtor: Mtor<tm1Lgm>/Mtor<tm1Lgm> PMID:21079150; Mtor<chino>/Mtor<chino> PMID:24336796
- Musk: Musk<tm1.2Ics>/Musk<tm1.2Ics> PMID:25810523
- Mut1045: Mut1045/Mut1045<+>
- Mut1048: Mut1048/Mut1048<+>
- Mut1064: Mut1064/Mut1064<+>
- Mut1069: Mut1069/Mut1069<+>
- Mut1083: Mut1083/Mut1083<+>
- Mut1091: Mut1091/Mut1091<+>
- Mut1152: Mut1152/Mut1152<+>
- Mut1154: Mut1154/Mut1154<+>
- Mut1264: Mut1264/Mut1264<+>
- Mut1293: Mut1293/Mut1293<+>
- Mut1305: Mut1305/Mut1305<+>
- Mut1454: Mut1454/Mut1454<+>
- Mut1681: Mut1681/Mut1681<+>
- Mut1696: Mut1696/Mut1696<+>
- Mut1704: Mut1704/Mut1704<+>
- Mut640: Mut640/Mut640<+>
- Mut778: Mut778/Mut778<+>
- Mut810: Mut810/Mut810<+>
- Mut873: Mut873/Mut873<+>
- Mut921: Mut921/Mut921<+>
- Myb: Myb<tm1Jof>/Myb<tm1Jof> PMID:12941699
- Mybl1: Mybl1<tm1Epr>/Mybl1<tm1Epr> PMID:9109487
- Mybpc1: Mybpc1<em1Lbmc>/Mybpc1<+>
- Myc (Myc proto-oncogene, bHLH transcription factor): Myc<tm1.1(Nmyc1)Fwa>/Myc<tm1.1(Nmyc1)Fwa> PMID:10837031; Myc<tm1Atp>/Myc<+> PMID:11742404
- Myl9: Myl9<tm1.1Mzhu>/Myl9<tm1.1Mzhu> PMID:33424621
- Myo10: Myo10<m1J>/Myo10<m1J>
- Myo5a: Myo5a<d-l31J>/Myo5a<d-l31J>; Myo5a<d-l34J>/Myo5a<d-l34J>; Myo5a<d-l35J>/Myo5a<d-l35J>
- Myo6: Myo6<sv>/Myo6<sv> PMID:12966030
- Myo7a: Myo7a<sh1-6J>/Myo7a<sh1-6J>
- Myof: Myof<tm1Mcn>/Myof<tm1Mcn> PMID:16280346
- Nbea: Nbea<Tg(GH1)240BNec>/Nbea<+> PMID:15071111
- Ncoa2: Ncoa2<tm1.2Ipc>/Ncoa2<tm1.2Ipc> PMID:12138202
- Ncoa3: Ncoa3<tm1Rsd>/Ncoa3<tm1Rsd> PMID:11087842
- Ndrg1: Ndrg1<tm1Myta>/Ndrg1<tm1Myta> PMID:21303696; Ndrg1<str>/Ndrg1<str> PMID:21303696
- Ndufs4: Ndufs4<tm1.1Rpa>/Ndufs4<tm1.1Rpa> PMID:18396137; Ndufs4<tm1.1Rpa>/Ndufs4<tm1.1Rpa> PMID:20534480; Ndufs4<fky>/Ndufs4<fky> PMID:22535952; 1 more
- Neb: Neb<m1Anu>/Neb<m2Anu> PMID:32066503
- Nectin1: Nectin1<tm1Ytk>/Nectin1<tm1Ytk> PMID:21038445
- Nek1: Nek1<kat>/Nek1<kat> PMID:9070925; Nek1<kat>/Nek1<kat> PMID:10589692; Nek1<kat-2J>/Nek1<kat-2J> PMID:10589692
- Nemf: Nemf<tvrm116>/Nemf<tvrm116> PMID:32934225; Nemf<pdft>/Nemf<pdft> PMID:32934225
- Neurod1: Neurod1<tm1Mjts>/Neurod1<tm1Mjts> PMID:9308961
- Neurog2: Neurog2<tm1Fgu>/Neurog2<tm1Fgu> PMID:9539123
- Nfe2: Nfe2<tm1Sho>/Nfe2<tm1Sho> PMID:7774011
- Nfia: Nfia<tm1Rmg>/Nfia<tm1Rmg> PMID:10518556
- Nfic: Nfic<tm1Rmg>/Nfic<tm1Rmg> PMID:12529411
- Nfix: Nfix<tm1Aes>/Nfix<tm1Aes> PMID:17353270; Nfix<tm1Aes>/Nfix<+> PMID:17353270
- Nfkb2: Nfkb2<tm1Brv>/Nfkb2<tm1Brv> PMID:9314550
- Nfkbia: Nfkbia<tm1Bal>/Nfkbia<tm1Bal> PMID:7590249; Nfkbia<tm1Fey>/Nfkbia<tm1Fey> PMID:11067893
- Ngf: Ngf<tm1Gne>/Ngf<tm1Gne> PMID:8137419
- Ngfr: Ngfr<tm1Gdc>/Ngfr<tm1Gdc> PMID:11559852
- Nipbl: Nipbl<tm1.2Hpt>/Nipbl<+> PMID:24700590; Nipbl<Gt(EUCE313f02)Hmgu>/Nipbl<+> PMID:27606604; Nipbl<Gt(EUCE313f02)1.2Hmgu>/Nipbl<+> PMID:27606604
- Nisch: Nisch<edsn>/Nisch<edsn> PMID:28806779
- nma: nma/nma PMID:11003693
- nmf110: nmf110/nmf110
- nmf111: nmf111/nmf111
- nmf118: nmf118/nmf118
- nmf148: nmf148/nmf148
- nmf347: nmf347/nmf347
- nmf391: nmf391/nmf391
- Nodal: Nodal<tm2Rob>/Nodal<tm2Rob> PMID:12091315
- Nox3: Nox3<het-5J>/Nox3<het-5J>
- Npas3: Npas3<tm1Slm>/Npas3<tm1Slm> PMID:15347806
- Npc1: Npc1<m1N>/Npc1<m1N> PMID:15105438; Npc1<m1N>/Npc1<tm1.2Apl> PMID:20007718
- Npepps: Npepps<tm1Klr>/Npepps<tm1Klr> PMID:18209067
- Nphs2: Nphs2<tm1Antc>/Nphs2<tm1Antc> PMID:14701729
- Nppc: Nppc<lbab>/Nppc<lbab>; Nppc<lbab>/Nppc<lbab> PMID:22271248
- Npr2: Npr2<tm1Gar>/Npr2<tm1Gar> PMID:15572448; Npr2<cn>/Npr2<cn>; Npr2<tm1Fgr>/Npr2<tm1Fgr> PMID:24431432
- Npy6r: Npy6r<tm1Hhzg>/Npy6r<tm1Hhzg> PMID:24411939
- nr: nr/nr
- Nr2c2: Nr2c2<tm1Chc>/Nr2c2<tm1Chc> PMID:15199144
- Nr2e1 (nuclear receptor subfamily 2, group E, member 1): Nr2e1<frc>/Nr2e1<frc> PMID:11997145
- Nr2f2: Nr2f2<tm1Tsa>/Nr2f2<+> PMID:10215630
- Nrdc: Nrdc<tm1Eiin>/Nrdc<tm1Eiin> PMID:19935654
- Nrip1: Nrip1<tm1Mpk>/Nrip1<tm1Mpk> PMID:11100122
- Nrp1: Nrp1<tm1.1Izac>/Nrp1<tm1.1Izac> PMID:24401374
- Nrp2: Nrp2<Gt(pMS-1)1Hmy>/Nrp2<Gt(pMS-1)1Hmy> PMID:17362911
- Nsdhl: Nsdhl<Bpa-1H>/Nsdhl<+> PMID:4588955; Nsdhl<Bpa-8H>/Nsdhl<+> PMID:15639195; Nsdhl<Bpa-5H>/Nsdhl<+>
- Nsun2: Nsun2<Gt(D014D11)Wrst>/Nsun2<Gt(D014D11)Wrst> PMID:22144916; Nsun2<tm1a(EUCOMM)Wtsi>/Nsun2<tm1a(EUCOMM)Wtsi> PMID:22144916
- Ntf3: Ntf3<tm1Jae>/Ntf3<tm1Jae> PMID:7514502; Ntf3<tm1Tojo>/Ntf3<tm1Tojo> PMID:7712171
- Ntmt1: Ntmt1<tm1(NCOM)Mfgc>/Ntmt1<tm1(NCOM)Mfgc> PMID:25843235
- Ntrk1: Ntrk1<tm1Bbd>/Ntrk1<tm1Bbd> PMID:8145823
- Ntrk2: Ntrk2<tm1Rohr>/Ntrk2<tm1Rohr> PMID:10516311
- Ntrk3: Ntrk3<tm1Bbd>/Ntrk3<tm1Bbd> PMID:8145824
- Nudcd3: Nudcd3<em1(IMPC)Wtsi>/Nudcd3<em1(IMPC)Wtsi> PMID:38787962
- nur22: nur22/nur22 PMID:12955145
- nur30: nur30/nur30 PMID:12955145
- nur31: nur31/nur31 PMID:12955145
- nur53: nur53/nur53
- nur6: nur6/nur6 PMID:12955145
- nur61: nur61/nur61
- nur63: nur63/nur63
- nur71: nur71/nur71
- Oat: Oat<rhg>/Oat<rhg>; Oat<rhg>/Oat<tm1Dva> PMID:25264521
- Oca2: Oca2<p-s>/Oca2<p-s> PMID:14402638; Oca2<p-6H>/Oca2<p-6H> PMID:5565073; Oca2<p-103G>/Oca2<p-103G>; 3 more
- ocd: ocd/ocd PMID:2013688
- Och: Och/Och
- Odad4: Odad4<em#Omra>/Odad4<em#Omra> PMID:27486780
- Ola1: Ola1<Gt(OST312288)Lex>/Ola1<Gt(OST312288)Lex> PMID:27481995
- Ophn1: Ophn1<Wtgr>/Ophn1<+>
- Orai1: Orai1<Gt(XL922)Byg>/Orai1<Gt(XL922)Byg> PMID:18059270
- Ostm1: Ostm1<om>/Ostm1<om> PMID:23160729
- Otc: Otc<spf>/Y PMID:7707692; Otc<spf>/Y PMID:5727; Otc<spf>/Y PMID:8750014; 3 more
- Otp: Otp<tm1Tlu>/Otp<tm1Tlu> PMID:11071765
- Otx2: Otx2<tm4(otd)Asim>/Otx2<tm4(otd)Asim> PMID:11731460
- Ovol1: Ovol1<tm1Efu>/Ovol1<tm1Efu> PMID:9808631
- P3h1: P3h1<tm1Dgen>/P3h1<tm1Dgen> PMID:20363744
- Pa2g4: Pa2g4<Gt(OST186047)Lex>/Pa2g4<Gt(OST186047)Lex> PMID:19094237
- Pafah1b1: Pafah1b1<tm1Awb>/Pafah1b1<tm2Awb> PMID:9697693
- Pah: Pah<m1Btlr>/Pah<m1Btlr>
- Pank2: Pank2<tm1Jgt>/Pank2<tm1Jgt> PMID:15525657

Identifier: MP:0001265
Synonyms: decreased size; reduced body size; reduced size; runt; runted; runting
Parent terms: is a abnormal body size
Child terms with annotated genes: decreased body height (26); decreased body length (478); decreased body weight (1953); disproportionate dwarf (54); proportional dwarf (25); thin body (8)
